PD228387
Homo sapiens, Probes & Drugs

Targets (8):
- ALDH1A1 (aldehyde dehydrogenase 1 family member A1): biochemical pActivity 4.8
- CYP1A2 (cytochrome P450 family 1 subfamily A member 2): biochemical pActivity 4.8
- CYP2C19 (cytochrome P450 family 2 subfamily C member 19): biochemical pActivity 6.1
- CYP2C9 (cytochrome P450 family 2 subfamily C member 9): biochemical pActivity 5.4
- CYP2D6 (cytochrome P450 family 2 subfamily D member 6 (gene/pseudogene)): biochemical pActivity 4.8
- CYP3A4 (cytochrome P450 family 3 subfamily A member 4): biochemical pActivity 5.7
- LEF: biochemical pActivity 4.8
- TSHR (thyroid stimulating hormone receptor): biochemical pActivity 4.4
